Gene set: PKCD
Species: Homo sapiens
Database: Harmonizome dataset Kinase Library Serine Threonine Kinome Atlas
Description: protein kinase C, delta. Protein kinase C (PKC) is a family of serine- and threonine-specific protein kinases that can be activated by calcium and the second messenger diacylglycerol. PKC family members phosphorylate a wide variety of protein targets and are known to be involved in diverse cellular signaling pathways. PKC family members also serve as major receptors for phorbol esters, a class of tumor promoters. Each member of the PKC family has a specific expression profile and is believed to play distinct roles in cells. The protein encoded by this gene is one of the PKC family members. Studies both in human and mice demonstrate that this kinase is involved in B cell signaling and in the regulation of growth, apoptosis, and differentiation of a variety of cell types. Alternatively spliced transcript variants encoding the same protein have been observed. [provided by RefSeq, Jul 2008] (NCBI Entrez Gene Database, 5580)
Set type: kinase
Association: substrate-kinase associations from high-thorughput phosphoproteomics data
Measurement: protein phosphorylation by PSPA

Genes (100):
- ZFYVE26 (zinc finger FYVE-type containing 26)
- VDR (vitamin D receptor)
- NCF1 (neutrophil cytosolic factor 1)
- BTK (Bruton tyrosine kinase)
- PRICKLE3 (prickle planar cell polarity protein 3)
- SEPTIN2 (septin 2)
- SOX9 (SRY-box transcription factor 9)
- SRSF7 (serine and arginine rich splicing factor 7)
- SRSF2 (serine and arginine rich splicing factor 2)
- NEO1 (neogenin 1)
- P2RY2 (purinergic receptor P2Y2)
- HEXIM1 (HEXIM P-TEFb complex subunit 1)
- PLXNB1 (plexin B1)
- MRE11 (MRE11 double strand break repair nuclease)
- DDX20 (DEAD-box helicase 20)
- UBE2O (ubiquitin conjugating enzyme E2 O)
- LEMD2 (LEM domain nuclear envelope protein 2)
- GANAB (glucosidase II alpha subunit)
- RAB25 (RAB25, member RAS oncogene family)
- TACC2 (transforming acidic coiled-coil containing protein 2)
- ATF1 (activating transcription factor 1)
- BIRC6 (baculoviral IAP repeat containing 6)
- H2BC3 (H2B clustered histone 3)
- MARCKSL1 (MARCKS like 1)
- KIT (KIT proto-oncogene, receptor tyrosine kinase)
- ARHGAP9 (Rho GTPase activating protein 9)
- CRYBG1 (crystallin beta-gamma domain containing 1)
- FRMD4B (FERM domain containing 4B)
- GATA2 (GATA binding protein 2)
- GATA1 (GATA binding protein 1)
- ADD3 (adducin 3)
- ADD2 (adducin 2)
- ADD1 (adducin 1)
- LDB1 (LIM domain binding 1)
- BCCIP (BRCA2 and CDKN1A interacting protein)
- PRRC2A (proline rich coiled-coil 2A)
- CDC42BPA (CDC42 binding protein kinase alpha)
- ARHGAP10 (Rho GTPase activating protein 10)
- PPM1H (protein phosphatase, Mg2+/Mn2+ dependent 1H)
- MAPKAP1 (MAPK associated protein 1)
- PA2G4 (proliferation-associated 2G4)
- TACSTD2 (tumor associated calcium signal transducer 2)
- S1PR1 (sphingosine-1-phosphate receptor 1)
- OXR1 (oxidation resistance 1)
- CENPA (centromere protein A)
- PLEKHA5 (pleckstrin homology domain containing A5)
- RASAL3 (RAS protein activator like 3)
- SLC12A5 (solute carrier family 12 member 5)
- WIPF2 (WAS/WASL interacting protein family member 2)
- ACAP1 (ArfGAP with coiled-coil, ankyrin repeat and PH domains 1)
- KDM1A (lysine demethylase 1A)
- RASGRP3 (RAS guanyl releasing protein 3)
- PHF2 (PHD finger protein 2)
- ANKRD33B (ankyrin repeat domain 33B)
- MIDEAS (mitotic deacetylase associated SANT domain protein)
- FEN1 (flap structure-specific endonuclease 1)
- PRM2 (protamine 2)
- SUPT16H (SPT16 homolog, facilitates chromatin remodeling subunit)
- MAP3K11 (mitogen-activated protein kinase kinase kinase 11)
- GRIN1 (glutamate ionotropic receptor NMDA type subunit 1)
- NOP2 (NOP2 nucleolar protein)
- AEBP2 (AE binding protein 2)
- CHERP (calcium homeostasis endoplasmic reticulum protein)
- FAM219A (family with sequence similarity 219 member A)
- FHOD1 (formin homology 2 domain containing 1)
- SYT6 (synaptotagmin 6)
- ILF3 (interleukin enhancer binding factor 3)
- NSD2 (nuclear receptor binding SET domain protein 2)
- CYTH2 (cytohesin 2)
- AGAP3 (ArfGAP with GTPase domain, ankyrin repeat and PH domain 3)
- FGF1 (fibroblast growth factor 1)
- PTPN22 (protein tyrosine phosphatase non-receptor type 22)
- ZCCHC17 (zinc finger CCHC-type containing 17)
- DSP (desmoplakin)
- SRRM2 (serine/arginine repetitive matrix 2)
- MARCKS (myristoylated alanine rich protein kinase C substrate)
- KCNK12 (potassium two pore domain channel subfamily K member 12)
- NUMB (NUMB endocytic adaptor protein)
- NOLC1 (nucleolar and coiled-body phosphoprotein 1)
- FXYD1 (FXYD domain containing ion transport regulator 1)
- TWIST1 (twist family bHLH transcription factor 1)
- SPN (sialophorin)
- CREB1 (cAMP responsive element binding protein 1)
- MYO1F (myosin IF)
- MYO1E (myosin IE)
- CAMSAP2 (calmodulin regulated spectrin associated protein family member 2)
- RALA (RAS like proto-oncogene A)
- PTPN6 (protein tyrosine phosphatase non-receptor type 6)
- SYTL1 (synaptotagmin like 1)
- COIL (coilin)
- REV3L (REV3 like, DNA directed polymerase zeta catalytic subunit)
- NSD1 (nuclear receptor binding SET domain protein 1)
- KPNA3 (karyopherin subunit alpha 3)
- MTCL2 (microtubule crosslinking factor 2)
- INCENP (inner centromere protein)
- IFI16 (interferon gamma inducible protein 16)
- NOP56 (NOP56 ribonucleoprotein)
- LIMK2 (LIM domain kinase 2)
- KCNH2 (potassium voltage-gated channel subfamily H member 2)
- IL2RA (interleukin 2 receptor subunit alpha)
